H3K9me3_fibroblast of lung_hg19_2 (part 3 of 3)
Homo sapiens, Harmonizome dataset ENCODE Histone Modification Site Profiles

Set type: histone modification site profile
Association: gene-histone modification site profile associations by modification of histone near gene in cell line
Measurement: histone DNA-binding by ChIP-seq

Genes, continued:
PRELID3B, PREPL, PREX1, PRG1, PRICKLE1, PRKAB1, PRKAB2, PRKACB, PRKACG, PRKAG1, PRKAG2, PRKAR1B, PRKCB, PRKCH, PRKDC, PRKRA, PRKRIP1, PRLH, PRLHR, PRLR, PRM3, PRMT1, PRMT2, PRMT2IP, PRMT3,
PRMT5, PRMT6, PRMT7, PRMT9, PRNP, PROB1, PRODH2, PROKR2, PROM1, PROM2, PRORSD1P, PROSER1, PROX1, PRP4K, PRPF3, PRPF38B, PRPF40A, PRPH, PRPSAP1, PRR12, PRR13, PRR14, PRR15, PRR16, PRR18,
PRR20A, PRR20E, PRR23A, PRR23B, PRR23C, PRRC1, PRRC2C, PRRG4, PRRX1, PRSS1, PRSS12, PRSS21, PRSS22, PRSS3, PRSS30P, PRSS33, PRSS36, PRSS38, PRSS42P, PRSS50, PRXL2A, PSAP, PSAPL1, PSAT1, PSD,
PSD2, PSEN1, PSG1, PSG10P, PSG11, PSG2, PSG3, PSG4, PSG5, PSG6, PSG7, PSG8, PSG9, PSMA4, PSMA5, PSMA8, PSMB1, PSMB10, PSMB11, PSMB2, PSMB3, PSMB4, PSMB5, PSMB6, PSMB8,
PSMC1, PSMC3, PSMC5, PSMD1, PSMD11, PSMD13, PSMD14, PSMD5, PSMD6, PSMD7, PSME2, PSME3, PSME3IP1, PSME4, PSPC1, PSPH, PSPN, PSTPIP2, PTBP1, PTCD3, PTCH1, PTCHD3, PTENP1, PTER, PTGDR,
PTGER3, PTGER4, PTGES2, PTGES3, PTGR2, PTGS1, PTH2, PTH2R, PTK2B, PTK7, PTMA, PTMS, PTOV1, PTP4A1, PTPA, PTPDC1, PTPN1, PTPN12, PTPN14, PTPN23, PTPN3, PTPN5, PTPRE, PTPRG, PTPRJ,
PTPRK, PTPRN2, PTPRVP, PTTG1IP, PURB, PUS1, PUS3, PWAR5, PWARSN, PWP1, PXDN, PXMP4, PXN, PXT1, PYCR1, PYCR2, PYDC1, PYGB, PYGL, PYGO1, PYGO2, PYM1, PYY, PYY2, QARS,
QNG1, QPCTL, QRFPR, QRICH2, QRSL1, QSER1, QSOX1, QTRT1, R3HCC1, R3HCC1L, R3HDM1, R3HDM4, RAB10, RAB11A, RAB11B, RAB11FIP1, RAB11FIP2, RAB11FIP3, RAB12, RAB18, RAB1A, RAB1B, RAB21, RAB22A, RAB23,
RAB24, RAB27A, RAB27B, RAB29, RAB2B, RAB31, RAB32, RAB33B, RAB34, RAB37, RAB39A, RAB3A, RAB3D, RAB3IP, RAB43, RAB4A, RAB5A, RAB5B, RAB5C, RAB5IF, RAB6A, RAB6C, RAB8A, RAB8B, RAB9BP1,
RABAC1, RABEP2, RABGEF1, RACK1, RAD1, RAD18, RAD21, RAD21-AS1, RAD21L1, RAD23B, RAD50, RAD51C, RAD51D, RAD54L, RAD9B, RADIL, RAF1, RAI14, RALA, RALB, RALBP1, RALGAPA2, RALGAPB, RALGPS2, RALY,
RALYL, RAMP1, RAN, RANBP17, RANBP2, RANBP3, RANBP6, RANGAP1, RAP1B, RAP1GDS1, RAP2B, RAPGEF6, RAPSN, RARRES1, RARS1, RASA1, RASAL2, RASAL3, RASD1, RASEF, RASGEF1A, RASGRP1, RASGRP2, RASGRP4, RASIP1,
RASL10A, RASSF10, RASSF5, RASSF7, RAX, RB1CC1, RBAK, RBAK-RBAKDN, RBBP4, RBCK1, RBFOX1, RBKS, RBL2, RBM11, RBM12, RBM15, RBM15B, RBM17, RBM20, RBM22, RBM25, RBM33, RBM38, RBM39, RBM42,
RBM44, RBM45, RBM46, RBM48, RBM5, RBMXL1, RBMXL2, RBMXL3, RBMY1A3P, RBMY1F, RBMY2FP, RBP1, RBP5, RBP7, RBPJ, RBPJL, RBPMS, RBPMS2, RCAN2, RCC2, RCCD1, RCHY1, RCL1, RCN1, RCN3,
RCVRN, RDH14, REC8, RECQL, REDIC1, REEP3, REEP4, REL, RELCH, REPIN1, REPS1, REREP3, RESF1, RESP18, REST, RETREG1, RETREG2, RETREG3, REXO2, REXO4, RFC1, RFC2, RFC3, RFC4, RFESD,
RFK, RFPL3, RFTN1, RFWD3, RFX3, RFXANK, RFXAP, RGCC, RGL1, RGL2, RGMB, RGP1, RGPD3, RGPD4, RGPD5, RGPD8, RGS10, RGS11, RGS17, RGS22, RGS9BP, RHBDD1, RHBDD2, RHBDD3, RHBDL3,
RHBG, RHCG, RHEB, RHOB, RHOBTB1, RHOQ, RHOT2, RHOXF1, RHPN1, RHPN1-AS1, RHPN2, RIBC2, RIC1, RIC3, RIC8A, RIF1, RILP, RILPL1, RILPL2, RIMOC1, RIMS1, RIMS2, RIMS3, RIMS4, RIN1,
RIN3, RING1, RINT1, RIOK3, RIPK2, RIPK3, RIPK4, RIPPLY2, RIPPLY3, RLF, RLIM, RLN3, RMDN1, RMI1, RMND5B, RMP64, RMRP, RMST, RNASEH1, RNASEH2B, RNASEK, RNASEK-C17orf49, RND3, RNF10, RNF112,
RNF113B, RNF122, RNF123, RNF126, RNF126P1, RNF13, RNF130, RNF135, RNF138, RNF138P1, RNF139, RNF141, RNF144A, RNF150, RNF152, RNF168, RNF17, RNF183, RNF186, RNF187, RNF2, RNF207, RNF214, RNF216, RNF216P1,
RNF217-AS1, RNF24, RNF26, RNF31, RNF32, RNF32-DT, RNF34, RNF39, RNF4, RNF41, RNF44, RNF6, RNF7, RNF8, RNGTT, RNLS, RNMT, RNPC3, RNPEP, RNU6ATAC, RO60, ROBO3, ROCK1, ROCK2, ROM1,
ROMO1, ROPN1L, ROR2, RORC, RP1L1, RPA2, RPA3, RPAP2, RPE, RPF1, RPH3AL, RPL10A, RPL10L, RPL11, RPL12, RPL13AP20, RPL14, RPL15, RPL18A, RPL19, RPL21, RPL21P28, RPL22, RPL23, RPL23AP82,
RPL24, RPL26L1, RPL27, RPL27A, RPL28, RPL29, RPL30, RPL31, RPL35, RPL36, RPL36AL, RPL37, RPL37A, RPL38, RPL39L, RPL41, RPL5, RPL6, RPL7A, RPL7L1, RPL8, RPLP0, RPLP1, RPN1, RPN2,
RPP14, RPP25, RPP25L, RPP30, RPP40, RPRD1B, RPRM, RPS11, RPS13, RPS14, RPS15A, RPS16, RPS20, RPS24, RPS27A, RPS28, RPS3, RPS3A, RPS4Y2, RPS5, RPS6KA2, RPS6KA3, RPS6KC1, RPS7, RPS8,
RPSA, RPSA2, RPSAP52, RPUSD2, RPUSD3, RRAGD, RREB1, RRN3P3, RRP1, RRP12, RRP1B, RRP36, RRS1, RSBN1, RSBN1L, RSF1, RSL1D1, RSL24D1, RSPH1, RSPH3, RSPO1, RSPO2, RSPO3, RSPRY1, RSRP1,
RTBDN, RTCA, RTCB, RTF1, RTKN, RTL1, RTL10, RTL6, RTN4, RTN4IP1, RTN4RL1, RTP4, RTRAF, RTTN, RUBCN, RUFY1, RUFY2, RUNDC1, RUNDC3B, RUNX3, RUSC1-AS1, RUSC2, RUVBL1, RWDD1, RWDD2A,
RWDD2B, RXFP3, RYBP, RYK, RYR2, S100A1, S100A10, S100A11, S100A13, S100A6, S100B, S100PBP, S1PR2, S1PR3, S1PR4, SAAL1, SACK1A, SACK1D, SACK1E, SACK1F, SACM1L, SAFB, SAFB2, SAGE1, SALL1,
SALL4, SAMD12, SAMD12-AS1, SAMD4B, SAMD8, SAP18, SAP25, SAR1A, SAR1B, SARAF, SARS2, SART3, SAV1, SAXO2, SAXO4, SAXO6, SBDSP1, SBF1P1, SBK3, SBNO2, SBSN, SCAF11, SCAMP1, SCAMP3, SCAND1,
SCAND3, SCARB1, SCARF2, SCARNA17, SCD, SCFD2, SCG5, SCGB1B2P, SCGB2B2, SCGN, SCIMP, SCIN, SCLT1, SCMH1, SCN9A, SCNN1D, SCNN1G, SCO1, SCRN1, SCRN2, SCRN3, SCRT2, SCT, SCUBE2, SCYL2,
SDC2, SDC3, SDC4, SDCBP, SDCCAG8, SDF4, SDHA, SDHAF1, SDHAF2, SDHAF4, SDHAP3, SDHC, SDR16C5, SDR42E1, SEC11A, SEC13, SEC14L4, SEC16A, SEC22A, SEC22B, SEC22C, SEC23A, SEC23IP, SEC24A, SEC61B,
SEC62, SECISBP2L, SECTM1, SEH1L, SEL1L2, SEL1L3, SELENOF, SELENOM, SELENOT, SELENOV, SELENOW, SELPLG, SEMA4C, SEMA4D, SEMA4F, SEMA5A, SEMA5B, SEMA6A, SEMA6C, SEMA7A, SENP2, SENP3, SENP3-EIF4A1, SENP5, SENP6,
SEPHS2, SEPTIN10, SEPTIN11, SEPTIN2, SEPTIN7, SEPTIN7P2, SERAC1, SERBP1, SERF2-C15ORF63, SERINC3, SERINC4, SERINC5, SERP1, SERPINA13P, SERPINE1, SERPINF2, SERPINH1, SERPINI1, SERTAD2, SERTAD4, SERTAD4-AS1, SESN2, SESN3, SETD2, SETD4,
SETD6, SETD7, SETDB1, SETDB2, SETX, SEZ6, SF3A2, SF3B3, SFI1, SFMBT2, SFRP1, SFRP2, SFRP4, SFSWAP, SFT2D1, SFT2D2, SFTA3, SFXN1, SFXN2, SFXN3, SFXN5, SGCD, SGCE, SGCZ, SGMS1,
SGPP1, SGPP2, SGTA, SH2B2, SH2B3, SH2D4B, SH3BGR, SH3BGRL2, SH3BP2, SH3BP4, SH3BP5L, SH3GLB1, SH3TC1, SH3YL1, SHANK1, SHANK2, SHANK3, SHB, SHC3, SHC4, SHCBP1L, SHD, SHE, SHISA2, SHISA5,
SHISA6, SHISA8, SHISA9, SHISAL2B, SHLD2, SHOC2, SHOX2, SIGLEC10, SIGLEC12, SIGLEC5, SIGLEC6, SIGLEC8, SIGLEC9, SIKE1, SIM1, SIM2, SINHCAF, SIPA1, SIPA1L3, SIRAL2, SIRT2, SIRT3, SIRT5, SIRT6, SIVA1,
SIX1, SIX2, SIX3, SIX4, SIX6, SKA3, SKAP1, SKAP2, SKI, SKIC8, SKIL, SKOR1, SKP1, SKP1P2, SKP2, SLC10A2, SLC10A4, SLC10A7, SLC11A2, SLC12A2, SLC12A5, SLC12A8, SLC13A5, SLC16A1, SLC16A11,
SLC16A5, SLC16A6, SLC16A9, SLC17A7, SLC18A3, SLC19A3, SLC1A2, SLC1A5, SLC1A6, SLC1A7, SLC20A1, SLC22A12, SLC22A14, SLC22A16, SLC22A2, SLC22A20P, SLC22A23, SLC22A3, SLC22A6, SLC25A1, SLC25A13, SLC25A15, SLC25A2, SLC25A23, SLC25A24,
SLC25A25, SLC25A27, SLC25A28, SLC25A29, SLC25A3, SLC25A31, SLC25A33, SLC25A35, SLC25A36, SLC25A37, SLC25A38, SLC25A39, SLC25A4, SLC25A46, SLC25A5, SLC25A5-AS1, SLC25A51P1, SLC26A10P, SLC26A4, SLC26A5, SLC26A6, SLC27A2, SLC27A6, SLC29A3, SLC2A1,
SLC2A10, SLC2A12, SLC2A13, SLC2A14, SLC2A4, SLC2A7, SLC2A8, SLC30A1, SLC30A8, SLC30A9, SLC32A1, SLC33A1, SLC34A1, SLC35A1, SLC35A4, SLC35A5, SLC35B1, SLC35B2, SLC35B3, SLC35B4, SLC35C1, SLC35D3, SLC35E1, SLC35E2B, SLC35E4,
SLC35F1, SLC35F2, SLC35F3, SLC35F5, SLC35F6, SLC35G2, SLC35G3, SLC35G5, SLC35H1, SLC36A1, SLC36A4, SLC38A1, SLC38A2, SLC38A7, SLC38A9, SLC39A10, SLC39A12, SLC39A13, SLC39A6, SLC39A8, SLC3A1, SLC43A1, SLC44A1, SLC45A1, SLC45A2,
SLC46A2, SLC46A3, SLC4A11, SLC4A1AP, SLC4A2, SLC4A4, SLC4A8, SLC51A, SLC5A11, SLC5A5, SLC5A7, SLC5A8, SLC60A2, SLC66A1LP, SLC66A3, SLC67A1-AS, SLC67A2, SLC6A1, SLC6A10P, SLC6A16, SLC6A18, SLC6A20, SLC6A7, SLC7A10, SLC7A14,
SLC7A2, SLC7A5, SLC7A5P1, SLC7A5P2, SLC7A6, SLC7A6OS, SLC7A9, SLC9A2, SLC9A5, SLC9D1, SLCO4C1, SLCO5A1, SLCO6A1, SLEAR, SLF1, SLF2, SLFN11, SLFN12L, SLFN13, SLFN5, SLIRP-OT1, SLIT1, SLITRK3, SLITRK4, SLITRK5,
SLMAP, SLMO2-ATP5E, SLX4, SLX4IP, SMAD2, SMAD3, SMAP1, SMARCA2, SMARCAD1, SMARCC2, SMC1B, SMC3, SMC4, SMC5, SMC6, SMCHD1, SMCO4, SMCR8, SMG6, SMG8, SMIM11, SMIM12, SMIM13, SMIM14, SMIM15,
SMIM24, SMIM29, SMIM3, SMIM43, SMIM5, SMIM7, SMIM8, SMNDC1, SMOC2, SMPD2, SMPD3, SMPD4, SMTN, SMU1, SMYD3, SNAI1, SNAP91, SNAPC2, SNAPC3, SNAR-D, SNAR-E, SNAR-F, SNAR-G1, SNAR-G2, SNAR-H,
SNAR-I, SNCA, SNCAIP, SNCG, SND1, SNHG11, SNHG12, SNHG14, SNHG29, SNORA11B, SNORA14B, SNORA16A, SNORA3A, SNORA44, SNORA48, SNORA49, SNORA50C, SNORA57, SNORA59A, SNORA59B, SNORA6, SNORA61, SNORA71D, SNORA71E, SNORA74B,
SNORA80B, SNORD104, SNORD107, SNORD109B, SNORD115-1, SNORD115-10, SNORD115-11, SNORD115-12, SNORD115-16, SNORD115-17, SNORD115-2, SNORD115-22, SNORD115-25, SNORD115-26, SNORD115-29, SNORD115-3, SNORD115-36, SNORD115-37, SNORD115-38, SNORD115-39, SNORD115-4, SNORD115-40, SNORD115-41, SNORD115-42, SNORD115-43,
SNORD115-44, SNORD115-5, SNORD115-6, SNORD115-7, SNORD115-9, SNORD116-1, SNORD116-10, SNORD116-2, SNORD116-24, SNORD116-3, SNORD116-4, SNORD116-5, SNORD116-6, SNORD116-7, SNORD116-8, SNORD116-9, SNORD119, SNORD12C, SNORD15A, SNORD24, SNORD36A, SNORD36B, SNORD37, SNORD38A, SNORD46,
SNORD49A, SNORD49B, SNORD54, SNORD55, SNORD64, SNORD66, SNORD88C, SNORD93, SNORD95, SNORD96A, SNRNP35, SNRNP48, SNRPA1, SNRPB, SNRPD1, SNRPD2, SNRPD3, SNRPG, SNRPN, SNTG2, SNUPN, SNURF, SNW1, SNX1, SNX10,
SNX14, SNX16, SNX17, SNX18, SNX19, SNX2, SNX29P1, SNX3, SNX32, SNX33, SNX4, SNX5, SNX6, SNX7, SNX8, SOAT1, SOBP, SOCS1, SOCS2, SOCS3, SOCS7, SOFU1, SOHLH2, SORBS1, SORBS3,
SORCS1, SORD, SOWAHA, SOWAHC, SOX1, SOX10, SOX11, SOX13, SOX14, SOX17, SOX2, SOX21, SOX30, SOX5, SOX7, SOX9, SP140L, SP3, SP5, SP8, SP9, SPA17, SPACA1, SPACA6, SPACA7,
SPACA9, SPAG4, SPAG5, SPAG5-AS1, SPAG6, SPAG9, SPAST, SPATA18, SPATA19, SPATA2, SPATA22, SPATA31A6, SPATA8, SPATC1L, SPATS1, SPCS2, SPDYA, SPDYE4, SPECC1, SPECC1L, SPEM1, SPESP1, SPG11, SPG21, SPHK1,
SPHKAP, SPI1, SPICE1, SPIDR, SPIN1, SPINT1, SPIRE2, SPMIP3, SPMIP4, SPNS1, SPO11, SPOCD1, SPOCK1, SPOCK2, SPOCK3, SPON2, SPOP, SPRED2, SPRNP1, SPRTN, SPRY2, SPRY4, SPRYD7, SPSB1, SPSB2,
SPSB3, SPTBN4, SPX, SRA1, SRBD1, SRCAP, SRCIN1, SRD5A1P1, SRGAP1, SRGN, SRP14, SRP72, SRPRB, SRR, SRRD, SRRM1, SRRM2, SRRM4, SRRT, SRSF1, SRSF5, SRSF6, SS18, SSBP3, SSBP4,
SSH1, SSH3, SSMEM1, SSNA1, SSR3, SSR4P1, SST, SSTR2, SSTR4, ST13, ST20, ST20-AS1, ST20-MTHFS, ST3GAL1, ST3GAL4, ST3GAL6, ST6GAL2, ST6GALNAC2, ST6GALNAC4, ST6GALNAC5, ST6GALNAC6, ST8SIA1, ST8SIA2, ST8SIA3, ST8SIA5,
STAC2, STAG3, STAG3L4, STAM, STARD10, STARD4, STARD5, STARD7, STAT1, STAT3, STAT5A, STAU1, STAU2, STBD1, STC2, STIM1, STIM2, STIP1, STK11IP, STK16, STK17A, STK17B, STK25, STK31, STK32A,
STK32B, STK32C, STK35, STK38L, STK4, STKLD1, STMP1, STN1, STOM, STOML2, STON1, STON1-GTF2A1L, STOX2, STPG1, STPG4, STRA8, STRADA, STRADB, STRAP, STRIP2, STRN3, STRN4, STT3A, STUM, STX10,
STX11, STX16, STX16-NPEPL1, STX17, STX18, STX1A, STX3, STX5, STX6, STXBP1, STXBP4, STXBP5, STXBP5L, STYK1, STYX, STYXL1, SUCLA2, SUCLG1, SUGCT, SUGP1, SUGT1P3, SULF2, SULT4A1, SUMF1, SUMF2,
SUMO1, SUMO2, SUMO3, SUMO4, SUN1, SUN5, SUPT20H, SUPT5H, SUPT7L, SUPV3L1, SURF4, SURF6, SUSD6, SUV39H2, SUZ12, SVEP1, SVIL, SWI5, SWSAP1, SWT1, SYCE1, SYCE2, SYCP1, SYCP2, SYCP3,
SYF2, SYK, SYMPK, SYN2, SYNCRIP, SYNDIG1, SYNE1, SYNE3, SYNGR3, SYNJ2, SYPL1, SYPL2, SYT1, SYT10, SYT15, SYT17, SYT3, SYT4, SYT5, SYT6, SYT9, TAC1, TACC2, TACC3, TACO1,
TACR3, TACSTD2, TADA2B, TADA3, TAF12, TAF13, TAF1B, TAF1D, TAF1L, TAF3, TAF5L, TAF7L, TAF8, TAFA2, TAFA4, TAGLN2, TAMALIN, TANC1, TANGO2, TAOK1, TAOK2, TAPT1, TAS1R1, TAS1R3, TASOR,
TASP1, TATDN2, TAX1BP1, TAX1BP3, TBATA, TBC1D1, TBC1D12, TBC1D13, TBC1D15, TBC1D16, TBC1D19, TBC1D2, TBC1D20, TBC1D22B, TBC1D23, TBC1D26, TBC1D3, TBC1D30, TBC1D31, TBC1D32, TBC1D3F, TBC1D4, TBC1D7, TBC1D8, TBC1D9,
TBC1D9B, TBCC, TBCD, TBCE, TBCK, TBL2, TBP, TBPL1, TBPL2, TBR1, TBX10, TBX15, TBX18, TBX2, TBX20, TBX3, TBX4, TBX5, TBXAS1, TBXT, TC2N, TCAP, TCEA3, TCERG1, TCERG1L,
TCF12, TCF23, TCF24, TCF25, TCF7, TCF7L1, TCFL5, TCHH, TCL1A, TCL1B, TCP1, TCP10L2, TCP10L3, TCP11L1, TCP11L2, TCTN2, TDG, TDP1, TDP2, TDRD10, TDRD12, TDRD3, TDRD5, TDRD6, TDRD7,
TDRD9, TDRG1, TEAD2, TEAD3, TECR, TECRL, TEKT4, TEKT4P2, TEKTL1, TENM4, TENT2, TENT4B, TENT5A, TENT5B, TENT5C, TENT5D, TEP1, TERB1, TERC, TERF2IP, TESC, TESK2, TESMIN, TEX10, TEX12,
TEX13A, TEX14, TEX22, TEX26, TEX261, TEX28, TEX30, TEX56P, TFAM, TFAP2A, TFAP2C, TFAP2D, TFAP2E, TFAP4, TFB1M, TFB2M, TFCP2, TFDP2, TFDP3, TFEB, TFF1, TFF2, TFG, TFIP11, TFPI,
TGFB1, TGFB1I1, TGFB2, TGFBI, TGFBR2, TGIF2, TGIF2-RAB5IF, TGIF2LX, TGS1, THAP10, THAP2, THAP4, THAP5, THAP6, THAP7, THAP7-AS1, THBD, THBS1, THEM4, THEM6, THNSL2, THOC1, THOC6, THOC7, THPO,
THRA, THRAP3, THRB, THSD1, THSD1P1, THUMPD1, THY1, TIAL1, TIAM1, TICAM2, TICRR, TIGD2, TIGD3, TIGD5, TIGD7, TIMCC, TIMM22, TIMM44, TIMM9, TIMP3, TIMP4, TINAGL1, TINCR, TIPARP, TIPARP-AS1,
TJP3, TKT, TKTL1, TLCD3B, TLCD4, TLE1, TLE3, TLL2, TLNRD1, TLR2, TLR4, TLR5, TLX2, TLX3, TM2D1, TM2D2, TM2D3, TM4SF19, TM4SF19-DYNLT2B, TM4SF4, TM7SF2, TM9SF1, TM9SF2, TMA7, TMBIM4,
TMBIM6, TMC6, TMC8, TMCC1, TMED1, TMED10, TMED2, TMED3, TMED4, TMED5, TMED9, TMEFF2, TMEM101, TMEM102, TMEM108, TMEM109, TMEM11, TMEM115, TMEM116, TMEM119, TMEM120A, TMEM120B, TMEM128, TMEM129, TMEM130,
TMEM131, TMEM131L, TMEM132A, TMEM132B, TMEM132C, TMEM132D, TMEM132E, TMEM132E-DT, TMEM134, TMEM141, TMEM147, TMEM161A, TMEM167B, TMEM168, TMEM169, TMEM170B, TMEM171, TMEM177, TMEM179B, TMEM185B, TMEM190, TMEM192, TMEM198B, TMEM200B, TMEM200C,
TMEM202, TMEM203, TMEM204, TMEM209, TMEM215, TMEM216, TMEM217, TMEM218, TMEM223, TMEM229A, TMEM231, TMEM233, TMEM240, TMEM242, TMEM243, TMEM245, TMEM26, TMEM263, TMEM277P, TMEM33, TMEM35B, TMEM37, TMEM38A, TMEM38B, TMEM39A,
TMEM41A, TMEM41B, TMEM42, TMEM43, TMEM44, TMEM45B, TMEM50A, TMEM51, TMEM51-AS1, TMEM52, TMEM60, TMEM63A, TMEM63B, TMEM65, TMEM68, TMEM70, TMEM87B, TMEM88, TMEM89, TMEM94, TMEM9B, TMF1, TMOD1, TMPPE, TMPRSS12,
TMSB10, TMSB4X, TMTC1, TMTC2, TMTC4, TMUB2, TMX1, TNFAIP1, TNFAIP2, TNFAIP3, TNFRSF10A, TNFRSF10A-DT, TNFRSF10B, TNFRSF10C, TNFRSF10D, TNFRSF11A, TNFRSF18, TNFRSF1A, TNFRSF8, TNFRSF9, TNFSF12, TNFSF12-TNFSF13, TNFSF14, TNK1, TNK2,
TNKS, TNKS2, TNNI3, TNPO1, TNPO3, TNRC18, TNS1, TOB2, TOB2P1, TOE1, TOGARAM1, TOM1, TOMM20, TOMM22, TOMM40L, TOMM5, TOMM7, TOMM70, TOP1, TOP3A, TOP3B, TOP6BL, TOPAZ1, TOPBP1, TOPORS,
TOR1AIP1, TOR4A, TOX, TOX3, TOX4, TP53, TP53I11, TP53INP1, TP73, TPBG, TPCN1, TPD52L2, TPD52L3, TPGS2, TPI1, TPI1P2, TPK1, TPM1, TPM2, TPM4, TPMT, TPO, TPPP3, TPRG1L, TPRKB,
TPRX1, TPRXL, TPST1, TPTE, TPTEP1, TRA2A, TRA2B, TRABD2A, TRADD, TRAF4, TRAF6, TRAFD1, TRAK1, TRAK2, TRAM2, TRANK1, TRAPPC12, TRAPPC2B, TRAPPC5, TRAPPC6A, TRAPPC6B, TRAPPC8, TRH, TRHDE, TRIB1,
TRIB2, TRIB3, TRIL, TRIM15, TRIM21, TRIM25, TRIM28, TRIM3, TRIM33, TRIM34, TRIM35, TRIM36, TRIM37, TRIM4, TRIM41, TRIM44, TRIM48, TRIM50, TRIM55, TRIM58, TRIM59, TRIM60, TRIM61, TRIM62, TRIM67,
TRIM7, TRIM71, TRIM8, TRIM9, TRIML1, TRIML2, TRIO, TRIP11, TRIP12, TRIP6, TRIR, TRIT1, TRMT1, TRMT10B, TRMT10C, TRMT11, TRMT1L, TRMT44, TRMT61A, TRNT1, TRPC2, TRPC4, TRPC6, TRPM6, TRPM7,
TRPV5, TRPV6, TRRAP, TRUB1, TRUB2, TSACC, TSC1, TSC22D1, TSC22D2, TSC22D4, TSEN2, TSEN34, TSG101, TSHR, TSKU, TSLIG1, TSLP, TSPAN1, TSPAN17, TSPAN3, TSPAN5, TSPAN9, TSPEAR, TSPEAR-AS2, TSPO,
TSPY2, TSPY3, TSPY4, TSPYL1, TSPYL4, TSPYL5, TSPYL6, TSSK1B, TSSK2, TSSK6, TSTD1, TSTD2, TTC14, TTC17, TTC21A, TTC21B, TTC23L, TTC28, TTC28-AS1, TTC29, TTC3, TTC31, TTC34, TTC38, TTC39A,
TTC3P1, TTC8, TTC9B, TTC9C, TTI1, TTLL10, TTLL11, TTLL2, TTLL5, TTLL6, TTR, TTTY14, TTTY5, TTYH1, TTYH2, TUBA1A, TUBA1B, TUBA1C, TUBA3C, TUBA3D, TUBA3E, TUBB2B, TUBB4A, TUBB8, TUBBP5,
TUBG1, TUBG2, TUBGCP2, TUBGCP3, TUBGCP4, TUFM, TUFT1, TUG1, TULP3, TUSC1, TUT4, TUT7, TWIST1, TWIST2, TWNK, TWSG1, TXN, TXNDC12, TXNDC9, TXNL1, TXNL4B, TXNRD1, TXNRD2, TXNRD3, TYMP,
TYRO3P, TYW1B, TYW5, U2AF2, U2SURP, UAP1, UAP1L1, UBAC1, UBAC2, UBAC2-AS1, UBALD1, UBAP2, UBASH3A, UBB, UBC, UBE2B, UBE2C, UBE2D2, UBE2DNL, UBE2F, UBE2F-SCLY, UBE2G1, UBE2H, UBE2J1, UBE2K,
UBE2L6, UBE2M, UBE2MP1, UBE2Q2P1, UBE2QL1, UBE2U, UBE3C, UBE4A, UBFD1, UBIAD1, UBL5, UBLCP1, UBN1, UBN2, UBQLN1, UBQLN4, UBR4, UBR7, UBTD1, UBTF, UBXN1, UBXN4, UBXN7, UCHL3, UCHL5,
UCK2, UCMA, UCN, UCP1, UFD1, UFSP1, UFSP2, UGCG, UGDH, UGT1A1, UGT8, UHRF2, UIMC1, ULBP1, ULK2, ULK4, UMODL1, UNC119B, UNC13A, UNC5C, UNC5D, UNC80, UNC93A, UNCX, UPB1,
UPF2, UPF3A, UPP1, UQCC6, UQCRC1, UQCRC2, UQCRH, URB1, URB1-DT, URB2, USH1C, USH1G, USO1, USP1, USP15, USP16, USP19, USP20, USP21, USP28, USP29, USP3, USP32, USP33, USP37,
USP38, USP4, USP40, USP42, USP43, USP47, USP48, USP5, USP53, USP8, USP9X, USP9Y, USPL1, UST, UTP11, UTP23, UTP4, UVRAG, UVSSA, VAC14, VAMP1, VAMP2, VASH1, VASN, VASP,
VAT1, VAT1L, VAV1, VAV3, VAX1, VAX2, VCAN, VCF1, VCP, VCPIP1, VDAC1, VDR, VEGFA, VEGFB, VENTXP1, VENTXP7, VEZF1, VEZT, VGF, VGLL2, VHL, VIM, VIPAS39, VIPR2, VLDLR,
VMAC, VMO1, VN1R1, VN1R2, VOPP1, VPS13A, VPS13D, VPS16, VPS18, VPS26B, VPS29, VPS33A, VPS33B, VPS35, VPS41, VPS4B, VPS53, VPS8, VRTN, VSIR, VSTM1, VSTM2A, VSX1, VSX2, VTI1A,
VTI1B, VTRNA1-1, VTRNA1-2, VWA3B, VWC2, VWDE, WAC, WAPL, WASHC4, WASL, WBP2NL, WDFY1, WDFY2, WDPCP, WDR18, WDR19, WDR20, WDR26, WDR27, WDR3, WDR31, WDR36, WDR37, WDR43, WDR45B,
WDR47, WDR48, WDR5, WDR54, WDR55, WDR59, WDR6, WDR72, WDR74, WDR77, WDR81, WDR82, WDR83OS, WDR87, WDR88, WDR91, WDR93, WDR97, WDSUB1, WEE1, WFDC2, WHRN, WIF1, WNK1, WNK2,
WNK3, WNK4, WNT1, WNT10A, WNT11, WNT3, WNT5A, WNT6, WNT9B, WRAP53, WRAP73, WRNIP1, WSB1, WT1, WT1-AS, WTAP, WTIP, WWC2, WWC2-AS2, WWOX, WWTR1-AS1, XKR4, XKR5, XKR6, XKR8,
XKR9, XPA, XPNPEP3, XPO4, XPO5, XPOT, XRCC1, XRCC6, XRRA1, XTBD1, XXYLT1, XYLT2, YAP1, YARS1, YBX2, YBX3, YBX3P1, YDJC, YEATS2, YEATS4, YES1, YIPF1, YIPF3, YIPF4, YJU2B,
YLPM1, YME1L1, YOD1, YPEL2, YPEL3, YTHDC1, YTHDC2, YWHAE, YWHAG, YWHAQ, YWHAZ, YY1AP1, YY2, ZAR1, ZBED2, ZBTB1, ZBTB11, ZBTB16, ZBTB17, ZBTB20, ZBTB20-AS1, ZBTB21, ZBTB24, ZBTB25, ZBTB26,
ZBTB39, ZBTB40, ZBTB43, ZBTB44, ZBTB45, ZBTB47, ZBTB49, ZBTB5, ZBTB6, ZBTB7B, ZBTB8B, ZC3H10, ZC3H12A, ZC3H13, ZC3H15, ZC3H3, ZC3H6, ZC3H7B, ZC3HAV1, ZC3HC1, ZCCHC10, ZCCHC13, ZCCHC14, ZCCHC3, ZCCHC7,
ZCCHC9, ZCWPW1, ZDBF2, ZDHHC1, ZDHHC13, ZDHHC17, ZDHHC20, ZDHHC21, ZDHHC23, ZDHHC4, ZDHHC6, ZDHHC9, ZEB1, ZEB1-AS1, ZFAND1, ZFAND2A, ZFAND4, ZFAS1, ZFC3H1, ZFHX4, ZFP1, ZFP14, ZFP2, ZFP28, ZFP3,
ZFP36, ZFP36L2, ZFP41, ZFP42, ZFP62, ZFP69, ZFP82, ZFPM1, ZFPM2, ZFR, ZFR2, ZFYVE16, ZFYVE27, ZG16B, ZHX2, ZIC1, ZIC2, ZIC3, ZIC4, ZIC5, ZIK1, ZIM2, ZIM3, ZKSCAN1, ZKSCAN7,
ZKSCAN8, ZMIZ2, ZMYM1, ZMYM2, ZMYM4, ZMYM5, ZMYND12, ZMYND15, ZNF10, ZNF100, ZNF107, ZNF114, ZNF12, ZNF132, ZNF134, ZNF135, ZNF137P, ZNF140, ZNF141, ZNF142, ZNF143, ZNF154, ZNF155, ZNF16, ZNF165,
ZNF169, ZNF17, ZNF174, ZNF177, ZNF180, ZNF184, ZNF200, ZNF207, ZNF208, ZNF212, ZNF213, ZNF221, ZNF223, ZNF225, ZNF227, ZNF23, ZNF232, ZNF234, ZNF235, ZNF24, ZNF250, ZNF252P, ZNF252P-AS1, ZNF253, ZNF256,
ZNF257, ZNF26, ZNF263, ZNF264, ZNF266, ZNF267, ZNF268, ZNF274, ZNF280B, ZNF280C, ZNF280D, ZNF281, ZNF282, ZNF287, ZNF292, ZNF295-AS1, ZNF30, ZNF300, ZNF300P1, ZNF302, ZNF32, ZNF321P, ZNF331, ZNF334, ZNF335,
ZNF337, ZNF341, ZNF346, ZNF35, ZNF350, ZNF354A, ZNF354C, ZNF37A, ZNF37BP, ZNF382, ZNF383, ZNF384, ZNF391, ZNF394, ZNF397, ZNF398, ZNF407, ZNF408, ZNF410, ZNF417, ZNF418, ZNF425, ZNF428, ZNF429, ZNF43,
ZNF436, ZNF436-AS1, ZNF438, ZNF439, ZNF440, ZNF454, ZNF461, ZNF470, ZNF471, ZNF473CR, ZNF48, ZNF486, ZNF487, ZNF488, ZNF490, ZNF492, ZNF493, ZNF496, ZNF500, ZNF501, ZNF502, ZNF503, ZNF503-AS1, ZNF503-AS2, ZNF506,
ZNF507, ZNF511, ZNF512, ZNF512B, ZNF513, ZNF514, ZNF518A, ZNF518B, ZNF524, ZNF526, ZNF529, ZNF536, ZNF540, ZNF542P, ZNF543, ZNF547, ZNF548, ZNF549, ZNF551, ZNF552, ZNF555, ZNF556, ZNF557, ZNF558, ZNF559,
ZNF559-ZNF177, ZNF560, ZNF562, ZNF566, ZNF567, ZNF568, ZNF569, ZNF57, ZNF570, ZNF571, ZNF572, ZNF576, ZNF577, ZNF578, ZNF580, ZNF582, ZNF586, ZNF593, ZNF594, ZNF595, ZNF597, ZNF599, ZNF605, ZNF606, ZNF610,
ZNF611, ZNF615, ZNF618, ZNF619, ZNF621, ZNF622, ZNF623, ZNF624, ZNF625, ZNF625-ZNF20, ZNF626, ZNF627, ZNF629, ZNF630, ZNF638, ZNF639, ZNF646, ZNF653, ZNF655, ZNF660, ZNF662, ZNF663P, ZNF664, ZNF664-RFLNA, ZNF665,
ZNF667, ZNF668, ZNF669, ZNF671, ZNF677, ZNF678, ZNF680, ZNF681, ZNF682, ZNF687, ZNF689, ZNF69, ZNF691, ZNF692, ZNF696, ZNF697, ZNF699, ZNF70, ZNF702P, ZNF703, ZNF704, ZNF707, ZNF708, ZNF709, ZNF716,
ZNF717, ZNF718, ZNF721, ZNF726, ZNF727, ZNF729, ZNF735, ZNF737, ZNF738, ZNF74, ZNF747, ZNF75A, ZNF763, ZNF764, ZNF766, ZNF774, ZNF780A, ZNF780B, ZNF781, ZNF783, ZNF785, ZNF789, ZNF79, ZNF791, ZNF792,
ZNF793, ZNF8, ZNF80, ZNF800, ZNF804B, ZNF805, ZNF808, ZNF812P, ZNF814, ZNF815P, ZNF826P, ZNF829, ZNF831, ZNF833P, ZNF835, ZNF836, ZNF841, ZNF843, ZNF844, ZNF846, ZNF853, ZNF860, ZNF865, ZNF875, ZNF876P,
ZNF880, ZNF883, ZNF90, ZNF91, ZNF92, ZNF93, ZNF98, ZNF99, ZNFX1, ZNHIT2, ZNHIT3, ZNRD2, ZNRF3, ZNRF4, ZP3, ZP4, ZPBP, ZPBP2, ZPR1, ZRANB2-AS1, ZRANB3, ZSCAN1, ZSCAN10, ZSCAN12P1, ZSCAN18,
ZSCAN2, ZSCAN25, ZSCAN26, ZSCAN29, ZSCAN32, ZSCAN5A, ZSWIM6, ZSWIM8, ZUP1, ZXDA, ZXDC, ZYX, ZZEF1, ZZZ3
